# Shwachman syndrome

Organism: Homo sapiens
Source: Enrichr library DisGeNET
Set type: genes associated with a disease
Resource: https://www.disgenet.org

Genes (21):
- RMRP (RNA component of mitochondrial RNA processing endoribonuclease)
- FLT1 (fms related receptor tyrosine kinase 1)
- ARHGEF12 (Rho guanine nucleotide exchange factor 12)
- RPL4 (ribosomal protein L4)
- PTGS2 (prostaglandin-endoperoxide synthase 2)
- SRP54 (signal recognition particle 54)
- FUT1 (fucosyltransferase 1 (H blood group))
- DNAJC21 (DnaJ heat shock protein family (Hsp40) member C21)
- EFL1 (elongation factor like GTPase 1)
- SBDSP1 (SBDS pseudogene 1)
- KMT2B (lysine methyltransferase 2B)
- RPS19 (ribosomal protein S19)
- MDK (midkine)
- TPST1 (tyrosylprotein sulfotransferase 1)
- RPA1 (replication protein A1)
- TP53 (tumor protein p53)
- SERPINI2 (serpin family I member 2)
- VEGFA (vascular endothelial growth factor A)
- SBDS (SBDS ribosome maturation factor)
- EIF6 (eukaryotic translation initiation factor 6)
- TAL1 (TAL bHLH transcription factor 1, erythroid differentiation factor)
